Organism: Homo sapiens
Source: HGNC gene groups

Members (5):
RNA5-8S1, RNA5-8S2, RNA5-8S3, RNA5-8S4, RNA5-8S5

Gene group: 5.8S ribosomal RNAs (RNA5-8S)
In molecular biology the 5.8S ribosomal RNA (5.8S rRNA) is a non-coding RNA component of the large subunit of the eukaryotic ribosome and so plays an important role in protein translation. It is transcribed by RNA polymerase I as part of the 45S precursor that also contains 18S and 28S rRNA. Its function is thought to be in ribosome translocation. It is also known to form covalent linkage to the p53 tumour suppressor protein. References: PMID:3689320, PMID:18025267.
Identifier: HGNC group 1384
Parent terms: subgroup of 45S pre-ribosomal RNAs (RNA45S)
